microRNA set: NONHSAG005343
Species: Homo sapiens
Database: miEAA, NPInter mature

microRNAs (56):
hsa-miR-374a-3p, hsa-miR-106b-3p, hsa-miR-144-3p, hsa-miR-374b-3p, hsa-miR-93-3p, hsa-miR-363-5p, hsa-miR-155-3p, hsa-miR-186-3p, hsa-miR-92a-1-5p, hsa-miR-490-3p, hsa-miR-216a-3p, hsa-miR-29b-2-5p, hsa-miR-15b-5p, hsa-miR-3681-3p, hsa-miR-33b-3p, hsa-miR-493-5p, hsa-miR-141-3p, hsa-miR-106a-3p, hsa-miR-526b-3p, hsa-miR-200b-5p, hsa-miR-330-3p, hsa-miR-25-3p, hsa-miR-4458, hsa-miR-335-3p, hsa-miR-29a-5p,
hsa-miR-519d-3p, hsa-miR-382-5p, hsa-miR-30d-3p, hsa-miR-129-5p, hsa-miR-33a-3p, hsa-miR-497-3p, hsa-miR-424-5p, hsa-miR-340-5p, hsa-miR-376b-3p, hsa-miR-138-2-3p, hsa-miR-30b-3p, hsa-miR-367-3p, hsa-miR-503-3p, hsa-miR-31-5p, hsa-miR-488-3p, hsa-miR-4500, hsa-miR-425-5p, hsa-miR-6835-3p, hsa-miR-92b-3p, hsa-miR-30e-3p, hsa-miR-195-3p, hsa-miR-27b-3p, hsa-miR-20b-3p, hsa-miR-200a-5p, hsa-miR-16-1-3p,
hsa-miR-193b-3p, hsa-miR-9-5p, hsa-miR-506-3p, hsa-miR-224-5p, hsa-miR-379-3p, hsa-miR-218-1-3p
